Organism: Homo sapiens
Source: Enrichr library GO Molecular Function 2026
Set type: genes annotated to a Gene Ontology molecular function
Resource: http://www.geneontology.org/

Genes (24):
- AKR1B15 (aldo-keto reductase family 1 member B15)
- AKR1C1 (aldo-keto reductase family 1 member C1)
- AKR1C2 (aldo-keto reductase family 1 member C2)
- AKR1C3 (aldo-keto reductase family 1 member C3)
- AKR1C4 (aldo-keto reductase family 1 member C4)
- DHRS11 (dehydrogenase/reductase 11)
- DHRS4 (dehydrogenase/reductase 4)
- DHRS9 (dehydrogenase/reductase 9)
- HSD11B1 (hydroxysteroid 11-beta dehydrogenase 1)
- HSD11B2 (hydroxysteroid 11-beta dehydrogenase 2)
- HSD17B1 (hydroxysteroid 17-beta dehydrogenase 1)
- HSD17B10 (hydroxysteroid 17-beta dehydrogenase 10)
- HSD17B11 (hydroxysteroid 17-beta dehydrogenase 11)
- HSD17B2 (hydroxysteroid 17-beta dehydrogenase 2)
- HSD17B4 (hydroxysteroid 17-beta dehydrogenase 4)
- HSD17B6 (hydroxysteroid 17-beta dehydrogenase 6)
- HSD17B7 (hydroxysteroid 17-beta dehydrogenase 7)
- HSD17B8 (hydroxysteroid 17-beta dehydrogenase 8)
- HSD3B1 (hydroxy-delta-5-steroid dehydrogenase, 3 beta- and steroid delta-isomerase 1)
- HSD3B2 (hydroxy-delta-5-steroid dehydrogenase, 3 beta- and steroid delta-isomerase 2)
- HSD3B7 (hydroxy-delta-5-steroid dehydrogenase, 3 beta- and steroid delta-isomerase 7)
- NSDHL (NAD(P) dependent 3-beta-hydroxysteroid dehydrogenase NSDHL)
- RDH16 (retinol dehydrogenase 16)
- RDH5 (retinol dehydrogenase 5)

Set: Steroid Dehydrogenase Act, Acting on the CH-OH Group of Donors, NAD or NADP as Acceptor (GO:0033764)
